Set: CTCF_fibroblast of upper leg skin_hg19_1
Species: Homo sapiens
Database: Harmonizome dataset ENCODE Transcription Factor Binding Site Profiles
Set type: transcription factor binding site profile
Association: gene-transcription factor binding site profile associations by binding of transcription factor near transcription start site of gene in cell line
Measurement: transcription factor DNA-binding by ChIP-seq

Genes (2162):
A2ML1, A4GALT, AAA1, AAAS, AACS, AADAT, AAGAB, AAK1, AAMDC, AAMP, AANAT, AAR2, AARD, AARS1, AARS2, AARSD1, AASDH, AASDHPPT, AASS, AATF, ABCA1, ABCA17P, ABCA2, ABCA3, ABCA7,
ABCB10, ABCB6, ABCB7, ABCB8, ABCB9, ABCC10, ABCC3, ABCC4, ABCC5, ABCD1, ABCD2, ABCD3, ABCD4, ABCE1, ABCF2, ABCF3, ABCG4, ABHD1, ABHD11, ABHD12, ABHD13, ABHD14A, ABHD14A-ACY1, ABHD14B, ABHD15,
ABHD17B, ABHD17C, ABHD18, ABHD3, ABHD4, ABHD5, ABHD6, ABHD8, ABI1, ABI2, ABI3BP, ABL2, ABLIM3, ABR, ABRACL, ABT1, ABTB1, ABTB2, ABTB3, ACAA1, ACAA2, ACACA, ACAD10, ACAD11, ACAD8,
ACADM, ACADS, ACADSB, ACADVL, ACAN, ACAP2, ACAP3, ACAT1, ACAT2, ACBD3, ACBD4, ACBD5, ACBD6, ACBD7, ACCS, ACD, ACE, ACER2, ACER3, ACHE, ACIN1, ACKR3, ACLY, ACO1, ACO2,
ACOT11, ACOT12, ACOT13, ACOT2, ACOT4, ACOT7, ACOX1, ACOX3, ACP1, ACP2, ACP6, ACRV1, ACSF2, ACSL1, ACSL3, ACSL6, ACSM1, ACSS1, ACSS2, ACTA2, ACTB, ACTC1, ACTG1, ACTL10, ACTL6A,
ACTL8, ACTN1, ACTN3, ACTR1A, ACTR1B, ACTR2, ACTR3, ACTR3B, ACTR6, ACTR8, ACTRT3, ACVR1, ACVR1B, ACVR1C, ACVR2A, ACVR2B, ACVRL1, ACY1, ACYP1, ACYP2, ADA, ADAM10, ADAM11, ADAM12, ADAM15,
ADAM17, ADAM19, ADAM22, ADAM23, ADAM30, ADAM32, ADAM33, ADAM8, ADAM9, ADAMTS1, ADAMTS10, ADAMTS12, ADAMTS14, ADAMTS15, ADAMTS16, ADAMTS17, ADAMTS19, ADAMTS2, ADAMTS20, ADAMTS3, ADAMTS4, ADAMTS5, ADAMTS6, ADAMTS7, ADAMTS8,
ADAMTS9, ADAMTS9-AS2, ADAMTSL2, ADAMTSL4, ADAMTSL5, ADAP1, ADAR, ADARB1, ADAT2, ADAT3, ADCK1, ADCK2, ADCK5, ADCY1, ADCY4, ADCY5, ADCY6, ADCY9, ADCYAP1, ADD1, ADD2, ADD3, ADGRA2, ADGRA3, ADGRB2,
ADGRB3, ADGRD2, ADGRE2, ADGRE5, ADGRF3, ADGRG2, ADGRG3, ADGRG6, ADGRL1, ADGRL2, ADHFE1, ADI1, ADIPOR1, ADIPOR2, ADIRF, ADISSP, ADK, ADM, ADM5, ADNP, ADO, ADORA1, ADORA2B, ADPGK, ADPRHL1,
ADPRM, ADPRS, ADRA1B, ADRA1D, ADRA2A, ADRA2B, ADRA2C, ADRB2, ADRB3, ADRM1, ADSL, ADSS1, ADSS2, AEBP1, AEBP2, AEN, AFAP1, AFAP1L1, AFAP1L2, AFF1, AFF4, AFG3L1P, AFG3L2, AFMID, AFP,
AFTPH, AGA, AGAP1, AGAP11, AGAP2, AGAP3, AGBL1, AGBL3, AGBL5, AGFG1, AGFG2, AGK, AGL, AGMAT, AGO1, AGO2, AGO4, AGPAT2, AGPAT3, AGPAT5, AGPS, AGRN, AGTPBP1, AGTRAP, AHCTF1,
AHCY, AHCYL1, AHDC1, AHI1, AHNAK, AHR, AHSA1, AHSA2P, AHSG, AIDA, AIF1L, AIFM2, AIG1, AIMP2, AIP, AIPL1, AIRE, AIRIM, AJAP1, AJM1, AJUBA, AK3, AK4, AK5, AK7,
AK9, AKAP1, AKAP11, AKAP12, AKAP5, AKAP7, AKAP8, AKAP8L, AKAP9, AKIP1, AKIRIN1, AKIRIN2, AKR1A1, AKR1B1, AKR1B15, AKR1C1, AKR1C2, AKR1E2, AKR7A2, AKR7A2P1, AKT1, AKT2, AKTIP, ALAD, ALAS1,
ALCAM, ALDH16A1, ALDH18A1, ALDH1A2, ALDH1B1, ALDH1L2, ALDH2, ALDH3A2, ALDH3B1, ALDH4A1, ALDH5A1, ALDH6A1, ALDH7A1, ALDH9A1, ALDOA, ALDOC, ALG1, ALG10, ALG10B, ALG11, ALG12, ALG13, ALG14, ALG1L1P, ALG2,
ALG3, ALG5, ALG6, ALG8, ALG9, ALK, ALKBH1, ALKBH2, ALKBH3, ALKBH4, ALKBH5, ALKBH6, ALKBH7, ALKBH8, ALMS1, ALOX12P2, ALOXE3, ALPK3, ALPL, ALS2, ALS2CL, ALX4, ALYREF, AMACR, AMD1,
AMDHD1, AMDHD2, AMER1, AMER3, AMFR, AMIGO2, AMIGO3, AMMECR1L, AMN1, AMOT, AMOTL1, AMOTL2, AMPD2, AMPD3, AMZ1, AMZ2, AMZ2P1, ANAPC1, ANAPC10, ANAPC11, ANAPC13, ANAPC16, ANAPC2, ANAPC4, ANAPC5,
ANAPC7, ANG, ANGEL1, ANGEL2, ANGPT1, ANGPT2, ANGPTL2, ANGPTL4, ANGPTL5, ANK2, ANK3, ANKAR, ANKDD1A, ANKEF1, ANKFY1, ANKH, ANKHD1, ANKHD1-EIF4EBP3, ANKIB1, ANKK1, ANKLE1, ANKLE2, ANKMY1, ANKMY2, ANKRD10,
ANKRD11, ANKRD12, ANKRD13B, ANKRD13C, ANKRD13D, ANKRD16, ANKRD17, ANKRD18A, ANKRD18B, ANKRD18DP, ANKRD19P, ANKRD2, ANKRD20A2P, ANKRD20A3P, ANKRD20A4P, ANKRD24, ANKRD26, ANKRD27, ANKRD28, ANKRD30BL, ANKRD31, ANKRD33B, ANKRD34A, ANKRD35, ANKRD36,
ANKRD36B, ANKRD37, ANKRD39, ANKRD40, ANKRD42, ANKRD44, ANKRD45, ANKRD46, ANKRD49, ANKRD50, ANKRD52, ANKRD53, ANKRD54, ANKRD6, ANKRD63, ANKRD9, ANKS1A, ANKS6, ANLN, ANO3, ANO6, ANO8, ANP32B, ANP32E, ANPEP,
ANTXR1, ANTXR2, ANXA11, ANXA2, ANXA2P2, ANXA2R, ANXA3, ANXA4, ANXA5, ANXA6, ANXA7, AOC2, AOPEP, AOX1, AP1AR, AP1B1, AP1G2, AP1M1, AP1S2, AP1S3, AP2A1, AP2A2, AP2B1, AP2M1, AP2S1,
AP3B1, AP3D1, AP3M1, AP3M2, AP3S1, AP3S2, AP4B1, AP4E1, AP4M1, AP5M1, AP5S1, AP5Z1, APAF1, APBA1, APBA2, APBA3, APBB1, APBB2, APBB3, APC, APCDD1, APCDD1L, APEH, APEX1, APH1A,
APH1B, API5, APIP, APLF, APLN, APLP2, APMAP, APOA1, APOA2, APOA5, APOB, APOBEC1, APOBEC3B, APOBEC3C, APOBEC3F, APOC1, APOC3, APOE, APOL2, APOL4, APOL6, APOLD1, APOM, APOO, APP,
APPL1, APPL2, APRT, AQP11, AQP3, AQP6, AQP7, AQR, AR, ARAF, ARAP1, ARC, ARCN1, ARF1, ARF3, ARF4, ARF5, ARF6, ARFGAP1, ARFGAP2, ARFGAP3, ARFGEF1, ARFGEF2, ARFIP1, ARFRP1,
ARG2, ARGLU1, ARHGAP10, ARHGAP11B, ARHGAP12, ARHGAP17, ARHGAP19, ARHGAP19-SLIT1, ARHGAP21, ARHGAP22, ARHGAP23, ARHGAP24, ARHGAP26, ARHGAP27, ARHGAP29, ARHGAP31, ARHGAP4, ARHGAP40, ARHGAP42, ARHGAP44, ARHGAP5, ARHGAP5-AS1, ARHGAP6, ARHGDIA, ARHGEF1,
ARHGEF10, ARHGEF10L, ARHGEF12, ARHGEF16, ARHGEF17, ARHGEF18, ARHGEF2, ARHGEF25, ARHGEF26, ARHGEF26-AS1, ARHGEF28, ARHGEF3, ARHGEF37, ARHGEF39, ARHGEF40, ARHGEF7, ARID1A, ARID1B, ARID2, ARID3A, ARID4A, ARID4B, ARID5A, ARID5B, ARIH1,
ARIH2, ARIH2OS, ARK2N, ARL1, ARL10, ARL14EP, ARL15, ARL2, ARL2-SNX15, ARL2BP, ARL3, ARL4A, ARL4C, ARL5B, ARL5C, ARL6, ARL6IP1, ARL6IP4, ARL6IP5, ARL6IP6, ARL8A, ARL8B, ARL9, ARMC1, ARMC10,
ARMC12, ARMC2, ARMC5, ARMC6, ARMC7, ARMC8, ARMC9, ARMCX5, ARMCX5-GPRASP2, ARMCX6, ARMH1, ARMH4, ARNT2, ARPC1A, ARPC2, ARPC3, ARPC4, ARPC4-TTLL3, ARPC5, ARPC5L, ARPIN, ARPIN-AP3S2, ARPP19, ARRB1, ARRB2,
ARRDC1-AS1, ARRDC3, ARRDC4, ARSA, ARSB, ARSD, ARSI, ARSJ, ARSK, ART4, ARTN, ARV1, ARVCF, AS3MT, ASAH1, ASAH2B, ASAP1, ASAP2, ASAP3, ASB10, ASB13, ASB16, ASB3, ASB6, ASB7,
ASB8, ASB9P1, ASCC1, ASCC2, ASCC3, ASCL2, ASF1A, ASF1B, ASGR1, ASH1L, ASIC1, ASL, ASNS, ASNSD1, ASPH, ASPHD1, ASPHD2, ASPSCR1, ASRGL1, ASS1, ASTL, ASTN2, ASXL1, ASXL2, ATAD1,
ATAD2, ATAD2B, ATAD3A, ATE1, ATF1, ATF2, ATF4, ATF5, ATF7, ATF7IP, ATF7IP2, ATG101, ATG12, ATG13, ATG16L1, ATG16L2, ATG2A, ATG3, ATG4B, ATG4C, ATG5, ATG7, ATIC, ATL1, ATL2,
ATL3, ATM, ATMIN, ATN1, ATOH7, ATOH8, ATOX1, ATP10A, ATP10D, ATP11A, ATP11B, ATP11C, ATP12A, ATP13A1, ATP13A2, ATP1A1, ATP1A1-AS1, ATP1B1, ATP1B3, ATP2A1, ATP2A2, ATP2A3, ATP2B2, ATP2B4, ATP5F1A,
ATP5F1B, ATP5F1C, ATP5F1D, ATP5F1E, ATP5MC1, ATP5MC2, ATP5MC3, ATP5ME, ATP5MF, ATP5MF-PTCD1, ATP5MG, ATP5MJ, ATP5PB, ATP5PD, ATP5PF, ATP5PO, ATP6AP1, ATP6V0A1, ATP6V0A2, ATP6V0B, ATP6V0C, ATP6V0CP3, ATP6V0D1, ATP6V0E1, ATP6V0E2,
ATP6V1A, ATP6V1B2, ATP6V1C1, ATP6V1D, ATP6V1F, ATP6V1G1, ATP6V1G2, ATP7A, ATP7B, ATP8A1, ATP8B1, ATP8B2, ATP8B3, ATP9A, ATP9B, ATPAF1, ATPAF2, ATR, ATRAID, ATRIP, ATRN, ATRNL1, ATXN1, ATXN10, ATXN1L,
ATXN2, ATXN2L, ATXN3, ATXN7L1, ATXN7L2, ATXN7L3, ATXN7L3B, AUH, AUP1, AURKA, AURKAIP1, AUTS2, AVEN, AVIL, AVPI1, AVPR1A, AVPR1B, AXDND1, AXIN1, AXIN2, AXL, AZGP1P1, AZI2, AZIN1, AZIN2,
B2M, B3GALNT1, B3GALNT2, B3GALT4, B3GALT5-AS1, B3GALT6, B3GAT2, B3GAT3, B3GLCT, B3GNT1, B3GNT2, B3GNT3, B3GNT4, B3GNT5, B3GNT7, B3GNT8, B3GNT9, B4GALNT1, B4GALNT4, B4GALT1, B4GALT4, B4GALT5, B4GALT6, B4GALT7, B9D1,
BAALC, BAALC-AS2, BACC1, BACE1, BACE2, BACH2, BAD, BAG1, BAG2, BAG3, BAG5, BAHCC1, BAHD1, BAIAP2, BAIAP2L1, BAK1, BAMBI, BANF1, BANK1, BANP, BAP1, BARD1, BARX2, BASP1, BATF2,
BATF3, BAX, BAZ1A, BAZ1B, BAZ2A, BAZ2B, BBIP1, BBOF1, BBOX1, BBS10, BBS12, BBS2, BBS5, BBS7, BBS9, BBX, BCAM, BCAP29, BCAP31, BCAR1, BCAR3, BCAS4, BCAT1, BCAT2, BCCIP,
BCDIN3D, BCKDHA, BCKDHB, BCL10, BCL11A, BCL11B, BCL2, BCL2L1, BCL2L10, BCL2L11, BCL2L12, BCL2L13, BCL6, BCL6B, BCL7A, BCL7C, BCL9, BCL9L, BCLAF1, BCO2, BCOR, BCR, BCRP2, BCS1L, BDH2,
BDKRB1, BDNF, BDNF-AS, BDP1, BECN1, BEND3, BEND6, BEST4, BET1, BET1L, BEX5, BGN, BHLHE40, BHLHE41, BHMT, BHMT2, BICC1, BICD1, BICD2, BICDL1, BICDL2, BICDL3P, BIK, BIN1, BIRC2,
BIRC3, BIRC6, BIRC7, BIVM, BKGD, BLCAP, BLID, BLM, BLMH, BLOC1S1, BLOC1S1-RDH5, BLOC1S2, BLOC1S3, BLOC1S4, BLOC1S5, BLOC1S5-TXNDC5, BLOC1S6, BLVRA, BLVRB, BMAL1, BMERB1, BMF, BMI1, BMP1, BMP2,
BMP2K, BMP6, BMP8B, BMPER, BMPR1A, BMPR1B, BMPR2, BMS1, BNC1, BNC2, BNIP1, BNIP2, BNIP3, BNIP3L, BOC, BOD1, BOD1L1, BOK, BOK-AS1, BOLA1, BOLA3, BOLA3-DT, BOLL, BORA, BORCS6,
BPGM, BPHL, BPI, BPIFA2, BPTF, BRAF, BRAP, BRAT1, BRCA1, BRCA2, BRD1, BRD3, BRD4, BRD7, BRD8, BRD9, BRF1, BRF2, BRI3, BRI3BP, BRINP3, BRIX1, BRK1, BRME1, BRMS1,
BRMS1L, BROX, BRPF1, BRPF3, BRSK2, BRWD1, BRWD1-AS1, BRWD3, BSCL2, BSDC1, BSN, BSN-DT, BST1, BTAF1, BTBD1, BTBD10, BTBD17, BTBD18, BTBD19, BTBD3, BTBD6, BTBD7, BTBD8, BTC, BTD,
BTF3, BTF3L4, BTG1, BTG3, BTG4, BTN2A1, BTN2A2, BTN2A3P, BTRC, BUB1B, BUB3, BUD13, BUD31, BYSL, BZW1, BZW2, C10orf88, C10orf95, C11orf16, C11orf24, C11ORF48, C11orf58, C11orf68, C11orf71, C11orf86,
C11orf87, C11orf91, C11orf96, C12orf42, C12orf43, C12orf56, C12orf57, C12orf71, C12orf75, C14orf119, C14orf132, C15orf40, C15orf61, C16orf86, C16orf95, C17orf100, C17orf107, C17orf58, C17orf75, C18ORF21, C18orf32, C18orf54, C19orf12, C19orf25, C19orf44,
C19orf73, C1GALT1, C1orf115, C1orf122, C1orf159, C1orf174, C1orf198, C1orf21, C1orf216, C1orf220, C1orf35, C1orf50, C1orf52, C1orf53, C1orf54, C1orf56, C1orf74, C1orf94, C1QB, C1QBP, C1QC, C1QL1, C1QL2, C1QL3, C1QL4,
C1QTNF1, C1QTNF6, C1R, C1RL, C1RL-AS1, C1S, C20orf141, C20orf144, C20orf203, C20orf96, C21orf58, C22orf23, C22orf31, C22orf39, C22orf46P, C2CD2, C2CD3, C2CD4A, C2CD4B, C2CD5, C2orf42, C2orf68, C2orf69, C2orf76, C2orf81,
C3orf18, C3orf36, C3orf38, C3orf49, C3orf52, C3orf70, C3orf80, C4orf33, C4orf36, C4orf46, C5orf15, C5orf22, C5orf24, C5orf34, C5orf63, C6orf120, C6orf132, C6orf52, C6orf62, C6orf89, C7orf25, C7orf57, C8G, C8orf33, C8orf34,
C8orf48, C8orf58, C8orf76, C8orf82, C9orf163, C9orf40, C9orf43, C9orf50, C9orf72, C9orf78, C9orf85, CA11, CA12, CA13, CA14, CA2, CA4, CA7, CA9, CAAP1, CAB39, CAB39L, CABCOCO1, CABIN1, CABLES1,
CABLES2, CABP1, CACFD1, CACHD1, CACNA1A, CACNA1C, CACNA1H, CACNA1S, CACNA2D1, CACNA2D2, CACNB3, CACNG2, CACNG7, CACTIN, CACTIN-AS1, CACUL1, CACYBP, CAD, CADM1, CADM2, CADPS, CADPS2, CAGE1, CAHM, CALB2,
CALCB, CALCOCO2, CALCRL, CALHM2, CALM1, CALM2, CALM3, CALR, CALR3, CALU, CALY, CAMK1, CAMK1D, CAMK2B, CAMK2D, CAMK2G, CAMK2N1, CAMK4, CAMKK1, CAMKK2, CAMKMT, CAMLG, CAMSAP2, CAMTA1, CAMTA2,
CAND1, CAND2, CANX, CAP1, CAP2, CAPG, CAPN1, CAPN10, CAPN15, CAPN2, CAPN5, CAPN7, CAPNS1, CAPRIN1, CAPRIN2, CAPS2, CAPSL, CAPZA1, CAPZA2, CAPZB, CARD10, CARD19, CARD8, CARD9, CARINH,
CARM1, CARNMT1, CARS1, CARS2, CARTPT, CASC15, CASC2, CASC3, CASD1, CASK, CASKIN1, CASKIN2, CASP2, CASP3, CASP6, CASP7, CASP8, CASP9, CAST, CATIP, CATSPER2P1, CATSPER4, CATSPERD, CATSPERE, CATSPERG,
CATSPERT, CAV1, CBARP, CBFA2T2, CBFB, CBL, CBLB, CBLC, CBLL1, CBLN1, CBLN2, CBLN3, CBR3, CBR4, CBS, CBX1, CBX2, CBX3, CBX3P2, CBX4, CBX5, CBX6, CBX8, CBY1, CBY3,
CC2D1A, CC2D1B, CC2D2B, CCAR1, CCAR2, CCBE1, CCDC102A, CCDC102B, CCDC107, CCDC110, CCDC112, CCDC117, CCDC12, CCDC122, CCDC124, CCDC126, CCDC127, CCDC13, CCDC134, CCDC138, CCDC14, CCDC140, CCDC142, CCDC144BP, CCDC144CP,
CCDC144NL, CCDC146, CCDC148, CCDC149, CCDC15, CCDC150, CCDC159, CCDC163, CCDC170, CCDC171, CCDC175, CCDC177, CCDC178, CCDC18, CCDC180, CCDC184, CCDC24, CCDC25, CCDC28B, CCDC32, CCDC34, CCDC38, CCDC39, CCDC40, CCDC42,
CCDC43, CCDC47, CCDC50, CCDC51, CCDC57, CCDC59, CCDC6, CCDC63, CCDC66, CCDC69, CCDC7, CCDC71L, CCDC73, CCDC74A, CCDC77, CCDC8, CCDC80, CCDC82, CCDC83, CCDC85A, CCDC85B, CCDC85C, CCDC86, CCDC87, CCDC88A,
CCDC88C, CCDC90B, CCDC92, CCDC93, CCDC97, CCDC9B, CCER1, CCKBR, CCL1, CCL27, CCM2, CCNA2, CCNB1, CCNC, CCND1, CCND3, CCNDBP1, CCNE2, CCNF, CCNG1, CCNG2, CCNI2, CCNJ, CCNJL, CCNK,
CCNL1, CCNL2, CCNO, CCNP, CCNT1, CCNT2, CCNYL1, CCP110, CCPG1, CCR1, CCR10, CCR5, CCS, CCSAP, CCSER2, CCT2, CCT3, CCT4, CCT5, CCT6A2P, CCT6B, CCT7, CCT8, CCZ1, CCZ1B,
CD14, CD151, CD160, CD164, CD200, CD209, CD22, CD24, CD274, CD276, CD2AP, CD2BP2, CD300LG, CD302, CD320, CD38, CD44, CD46, CD47, CD55, CD58, CD59, CD6, CD63, CD72,
CD80, CD81, CD82, CD83, CD8A, CD99L2, CDA, CDADC1, CDAN1, CDC123, CDC14A, CDC14B, CDC16, CDC20, CDC20B, CDC25A, CDC25B, CDC26, CDC27, CDC34, CDC37, CDC37L1, CDC40, CDC42, CDC42BPA,
CDC42BPB, CDC42BPG, CDC42EP1, CDC42EP2, CDC42EP3, CDC42EP4, CDC42EP5, CDC42SE1, CDC42SE2, CDC45, CDC7, CDC73, CDCA3, CDCA4, CDCA7, CDCA7L, CDCA8, CDH1, CDH11, CDH13, CDH2, CDH22, CDH23, CDH24, CDH3,
CDH4, CDH6, CDH8, CDHR2, CDIN1, CDIP1, CDIPT, CDK10, CDK11A, CDK11B, CDK13, CDK14, CDK17, CDK19, CDK2, CDK20, CDK2AP1, CDK2AP2, CDK3, CDK4, CDK5, CDK5R1, CDK5RAP1, CDK5RAP3, CDK6,
CDK8, CDK9, CDKL1, CDKL2, CDKL3, CDKL4, CDKN1A, CDKN1B, CDKN1C, CDKN2A, CDKN2A-AS1, CDKN2AIP, CDKN2B, CDKN2B-AS1, CDKN2C, CDKN2D, CDKN3, CDNF, CDO1, CDON, CDPF1, CDR2, CDR2L, CDRT15P3, CDS2,
CDV3, CDX1, CDYL2, CEACAM1, CEACAM3, CEACAM5, CEACAM6, CEACAM8, CEBPA, CEBPB, CEBPD, CEBPE, CEBPG, CEBPZ, CECR7, CEL, CELF1, CELF3, CELF5, CELF6, CELSR1, CELSR2, CELSR3, CEMIP, CEMP1,
CENATAC, CEND1, CENPA, CENPB, CENPBD1P, CENPF, CENPH, CENPL, CENPM, CENPN, CENPO, CENPP, CENPS, CENPS-CORT, CENPT, CENPV, CEP104, CEP112, CEP120, CEP126, CEP131, CEP135, CEP15, CEP152, CEP162,
CEP164, CEP170, CEP170B, CEP19, CEP192, CEP250, CEP350, CEP57, CEP57L1, CEP63, CEP70, CEP76, CEP83, CEP85, CEP89, CEP95, CEPT1, CERCAM, CERK, CERKL, CERS1, CERS4, CERS5, CERS6, CERT1,
CES3, CES4A, CETN3, CETN4P, CFAP119, CFAP126, CFAP161, CFAP184, CFAP20, CFAP206, CFAP210, CFAP276, CFAP298, CFAP299, CFAP300, CFAP36, CFAP410, CFAP418, CFAP46, CFAP52, CFAP58, CFAP61, CFAP68, CFAP69, CFAP73,
CFAP77, CFAP90, CFAP95, CFAP97, CFAP97D1, CFD, CFDP1, CFL1, CFL1P1, CFLAR, CFLAR-AS1, CFP, CFTR, CGB1, CGB2, CGB7, CGGBP1, CGN, CGNL1, CGRRF1, CH25H, CHAC1, CHAC2, CHAF1A, CHAMP1,
CHCHD1, CHCHD10, CHCHD4, CHCHD5, CHCHD6, CHCHD7, CHCT1, CHD1, CHD1L, CHD2, CHD3, CHD4, CHD5, CHD7, CHD9, CHDH, CHEK1, CHEK2, CHERP, CHFR, CHGA, CHGB, CHI3L2, CHIC2, CHKA,
CHKB, CHKB-CPT1B, CHLSN, CHMP1A, CHMP1B, CHMP2A, CHMP3, CHMP4A, CHMP5, CHMP6, CHN1, CHORDC1, CHP1, CHPF, CHPF2, CHPT1, CHRAC1, CHRDL2, CHRM1, CHRNA3, CHRNA5, CHRNA7, CHRNB1, CHRNB4, CHRND,
CHRNE, CHST10, CHST11, CHST12, CHST13, CHST14, CHST15, CHST2, CHST3, CHST7, CHSY1, CHSY3, CHTF8, CHTOP, CHUK, CIAO1, CIART, CIB1, CIB2, CIC, CIDEA, CIDEB, CILP, CIMIP2C, CIMIP5,
CIMIP6, CIPC, CIRBP, CIRBP-AS1, CIROZ, CIRSR, CISD1, CISD2, CISD3, CISH, CITED1, CITED2, CITED4, CIZ1, CKAP2, CKAP4, CKAP5, CKB, CKLF, CKLF-CMTM1, CKS1B, CKS2, CLASP2, CLASRP, CLBA1,
CLCF1, CLCN2, CLCN3, CLCN6, CLCN7, CLCNKB, CLDN1, CLDN11, CLDN12, CLDN2, CLDN23, CLDN3, CLDN4, CLDN5, CLDN6, CLDN9, CLDND1, CLDND2, CLEC11A, CLEC12B, CLEC14A, CLEC16A, CLGN, CLHC1, CLIC4,
CLINT1, CLIP1, CLIP3, CLIP4, CLK2, CLK4, CLMB, CLMP, CLN3, CLN5, CLN6, CLNS1A, CLOCK, CLP1, CLPB, CLPP, CLPSL2, CLPTM1, CLPTM1L, CLPX, CLSPN, CLSTN1, CLSTN2, CLSTN3, CLTA,
CLTB, CLTC, CLTCL1, CLU, CLUH, CLUHP3, CLUL1, CLYBL, CMAHP, CMAS, CMBL, CMC1, CMC2, CMIP, CMKLR1, CMPK1, CMPK2, CMSS1, CMTM2, CMTM3, CMTM4, CMTM5, CMTM6, CMTM7, CMTM8,
CMTR1, CMTR2, CMYA5, CNDP2, CNEP1R1, CNIH1, CNIH3, CNKSR3, CNN2, CNN3, CNNM1, CNNM2, CNNM3, CNNM4, CNOT10, CNOT11, CNOT2, CNOT3, CNOT4, CNOT6, CNOT6L, CNOT7, CNOT8, CNP, CNPPD1,
CNPY1, CNPY2, CNPY4, CNRIP1, CNST, CNTD1, CNTFR, CNTLN, CNTN5, CNTNAP1, CNTNAP5, CNTROB, COA1, COA3, COA4, COA5, COA6, COA7, COA8, COASY, COBLL1, COCH, COG1, COG2, COG3,
COG4, COG5, COG6, COG7, COG8, COIL, COL11A1, COL12A1, COL13A1, COL14A1, COL16A1, COL18A1, COL18A1-AS1, COL19A1, COL1A1, COL1A2, COL20A1, COL21A1, COL23A1, COL24A1, COL25A1, COL26A1, COL27A1, COL4A1, COL4A2,
COL5A1, COL5A2, COL6A1, COL6A2, COL6A3, COL6A4P1, COL8A1, COL8A2, COL9A2, COLCA1, COLEC11, COQ8A, COQ8B, COXFA4L3, CPAP, CPLANE1, CRYBG1, CSTPP1, CYBC1, CYREN, DCPH1, DEMA1, DEPP1, DIPK2A, DMAC2,
DMAC2L, DNAAF9, DNAI7, DOCK8-AS1, DRC12, DRC2, EMSY, EPCIP-AS1, EPOP, ERG28, FAAP100, FAAP20, FAAP24, FAM174C, FAM194C, FAM241A, FAM241B, FIMP1, FIRRM, FMC1, FSAF1, FYB2, GATD3, GOLM2, GON7,
GPAT3, GPAT4, GRK2, HAPSTR1, HDHD5, HDHD5-AS1, HDIP1, HOATZ, HPF1, HROB, IFT38, IL40, INAVA, INTS13, INTS15, IRX2-DT, KCNJ5-AS1, KICS2, KNL1, KYAT1, KYAT3, LIAT1, LINC01621, LINC02870, LINC02872,
LINC02875, LINC02897, LINC02908, LINC02913, LINC03040, LINC03042, LTAP1, LY6S-AS1, MACIR, MAIP1, MAPDA, MCUB, MEIOC, METTL26, MICOS13, MIR1915HG, MIR646HG, MISO1, MIX23, MOSMO, MRNIP, MTNAP1, MTRES1, MTRFR, MYG1,
NAXD, NAXE, NCBP3, NDUFAF8, NICOL1, NKAPD1, NOCT, ODAD1, ODAD2, ODAD3, ODAPH, ODR4, PAK6-AS1, PALM2AKAP2, PCOTH, PEAK3, PEX39, PGCKA1, PHAF1, PIERCE1, PKD1L1-AS1, POLR1G, POPDC1, POPDC1-AS1, POU2AF3,
PRMT2IP, PRXL2C, QNG1, QTGAL, RAB5IF, RBIS, REX1BD, RLIG1, RMC1, RMP64, RNF32-DT, RPP38-DT, RRM2, RTL10, RTRAF, RUSF1, S1PR3, SAMTOR, SAXO5, SELENOH, SGF29, SHFL, SLF1, SLIRP-OT1, SMIM29,
SNHG28, SNHG32, SPACDR, SPINDOC, SPMIP4, SPOUT1, SPRING1, STMP1, STUM, SVBP, TEDC1, TEX55, TIMM29, TLE5, TMEM121B, TMEM132E-DT, TMEM250, TMEM266, TMEM267, TMEM268, TOP6BL, TRAPPC14, TRIR, TRMO, TSPOAP1,
UQCC4, UQCC6, UTP4, VMA22, VPS35L, VPS50, VSIR, XTBD1, YJU2, YWHAH-AS1, ZFTA, ZNF22-AS1
